Organism: Canis lupus familiaris
Source: Gene Ontology annotations
Aspect: biological process
Evidence codes: IBA biological aspect of ancestor; IEA electronic annotation

Genes annotated directly (1):
- THTPA (thiamine triphosphatase): involved in, IBA; IEA

Further genes annotated to more specific terms (3):
TPK1, SLC19A2, SLC25A19

GO term: thiamine diphosphate metabolic process
The chemical reactions and pathways involving thiamine diphosphate, a derivative of thiamine (vitamin B1) which acts as a coenzyme in a range of processes including the Krebs cycle.
Identifier: GO:0042357
Synonyms: thiamin diphosphate metabolic process; thiamin diphosphate metabolism; thiamin pyrophosphate metabolic process; thiamin pyrophosphate metabolism; thiamine diphosphate metabolism; thiamine pyrophosphate metabolic process
Parent terms: is a organophosphate metabolic process; is a thiamine-containing compound metabolic process
Child terms with annotated genes: thiamine diphosphate biosynthetic process (4)
